Organism: Homo sapiens
Source: DisGeNET, all sources
Class: Disease or Syndrome

Score below 0.1, mostly text-mined (31):
ACE, MTHFR, APOE, MMP9, NOS3, SERPINE1, REN, AGT, CAD, CAT, CD36, CETP, CRP, DPP4, HP, LEP, LEPR, LPL, PON1, PTAFR, RARRES2, CCL2, SOD1, SOD2, VEGFA,
CUBN, ADIPOQ, RCBTB1, SELENOS, EHMT1, GOLGA6A

Disease: Macroangiopathy
UMLS: C1096293
